Neural Stem Cells
Mus musculus, miEAA, miRWalk Organs mature

microRNAs (5):
- mmu-miR-137-5p
- mmu-miR-146a-5p
- mmu-let-7b-5p
- mmu-miR-137-3p
- mmu-miR-124-3p
